Organism: Homo sapiens
Source: Enrichr library Rare Diseases GeneRIF ARCHS4 Predictions
Set type: genes associated with a disease
Resource: https://www.ncbi.nlm.nih.gov/gene/about-generif

Genes (200):
ABL1, AC013461.1, ACTN2, ADAMTS1, ADCY5, ADCY6, ADPRHL1, ALPK2, ALPK3, ANKRD1, ANKRD52, ARHGAP35, ARHGEF10, ARHGEF17, ATP2A2, B4GALNT3, BAMBI, BCAR1, BSG, CACNA1C, CALU, CASQ2, CCDC141, CDC42BPB, CDK16,
CGNL1, CHRM2, CKMT2, CLIC4, CNN1, COL18A1, CORIN, CSDC2, CSRP3, CTNNA1, CTNNA3, CTNNAL1, DAG1, DKK3, DOK4, EFEMP2, EIF4G1, EXOC6B, EXT1, FABP3, FBN2, FERMT2, FHL2, FHOD3, FKBP10,
FRAS1, FRMD6, FZD7, GATA4, GATA5, GATA6, GJA3, GOT1, GPC1, GTF3C1, HAND2, HCN4, HDLBP, HHATL, HRC, HSPB3, HSPB7, ICMT, IPO7, ITGB1BP2, JPH2, KANK2, KDELR1, KIF13A, KIF1C,
KIF26B, KIRREL1, LAMA2, LAMB1, LAMB2, LAMC1, LAPTM4B, LDB3, LGR4, LIMS2, LMNB2, LRRC10, LRRC59, LRRN4, LZTS2, MAP4, MAST2, MFN2, MLEC, MMP15, MYBPC3, MYH6, MYH7, MYL3, MYL4,
MYL7, MYL9, MYLK3, MYO1C, MYOCD, MYOM1, MYOZ2, MYZAP, NCKAP1, NEBL, NFE2L1, NID2, NKX2-5, NMRK2, NOMO1, NPPA, NPPB, NPY6RP, NXN, OBSL1, PALM2AKAP2, PARVA, PDLIM5, PGM5, PKP2,
PLEKHA7, PLN, POPDC1, POPDC2, PPFIBP1, PPIC, PPP1R12B, PPP5C, PRSS35, PRSS42P, PRSS44P, PTBP1, PTH1R, PTK7, PTPN14, PTPN21, RBM24, RBPMS, RBPMS2, RHOBTB3, RP11-415I12.2, RYK, RYR2, SCN5A, SEPTIN10,
SERBP1, SERPINH1, SH3BP4, SH3RF2, SLC12A4, SLC25A3, SLC25A4, SLC27A6, SLC38A2, SLC41A1, SLC4A3, SLC8A1, SMAD6, SMPX, SMYD1, SNTA1, SORBS2, SPEG, SPHKAP, STYXL2, SVIL, SYDE1, SYNPO2L, TANC1, TBX18,
TBX20, TBX5, TEAD1, TEAD2, TEAD3, TECRL, THSD4, TJP1, TMEM245, TNNC1, TNNI3, TNNI3K, TNNT2, TPM1, TRIM28, TSPAN9, UBFD1, UNC45B, USP53, VCL, WDR5, WWC2, XIRP1, XPO4, YAP1

Set: Holt-Oram syndrome
